# hereditary nonpolyposis colorectal cancer type 8

Organism: Rattus norvegicus
Source: Rat Genome Database disease ontology annotations
Evidence codes: ISO sequence orthology

A Lynch syndrome that has material basis in heterozygous deletion of the 3' part of the EPCAM gene and intergenic regions adjacent to the MSH2 gene on chromosome 2p21. This results in transcriptional read-through and silencing of MSH2 in tissues expressing EPCAM.

Genes annotated directly (1):
- Epcam (epithelial cell adhesion molecule): ISO from CTD; ISO from OMIM; ISO from ClinVar PMID:20683652

Identifier: DOID:0070270
Synonyms: HNPCC8; LYNCH SYNDROME 8
Parent terms: is a chromosomal deletion syndrome; is a Lynch syndrome
